# ISX (intestine specific homeobox)

Organism: Homo sapiens
Source: ChEA3 tissue library, colon
Content: genes co-expressed with the factor in samples of this tissue

Co-expressed genes (300):
TMC4, GPR39, NXPE4, ENTPD5, CAPN13, GPR160, USP30, ITM2C, BCL2L14, TMEM98, CRYL1, CBLC, NGEF, PIP5K1B, ANKS4B, PRSS8, CASP6, TTC38, FCGRT, AP3S2, PHGR1, COA3, OTOP2, SUCLG1, ALAD,
NHSL1, ACADM, CKMT1B, MS4A12, TRIM3, ATOH1, RDH5, SCAMP2, PRR13, FAM3D, ETHE1, CEACAM7, PRR15L, NDUFA10, B3GNT8, FUT6, MOGAT2, ADH1C, ACO2, SELENBP1, TMEM72, CA12, SEMA6A, C9orf152, CPT2,
GATA6, ZBTB7C, COXFA4L3, MMP28, DHRS11, SLC51B, TSPAN1, ANO7, HOXA3, PGCKA1, CA1, GPR34, PDLIM1, ALDH2, AC009014.3, C6orf136, ZG16, KLF5, IL10RB, RNF5, ABHD11, C1orf210, SQOR, NEU4, SIDT1,
CCL15-CCL14, SLC39A11, GORASP1, TTLL6, NXPE1, AGR3, NIPAL1, MKRN2OS, HEPACAM2, RNASE1, SMAP1, CPTP, ZNRF2, FXYD3, GPR35, AVPI1, PRR15, SLC35A4, PLPBP, PPFIBP2, PPDPF, PLPP6, DBNDD2, CRB3, SMIM19,
PPCS, FMO5, RP11-255H23.2, ABHD14B, NUDT16L2P, ATP23, TMEM120A, DCAF6, BLOC1S1, TMEM171, NR3C2, PRRG2, ENTPD8, SHD, SPIB, CASZ1, RHOU, COG1, GUCD1, TMBIM4, LRRC31, DDC, COX5B, CNKSR1, LRRC19,
MRPL34, TMEM125, ATP6V0D1, KLC4, HNF1B, CXCL14, VWA5A, TDRD7, SIRAL1, GALT, RAB2A, AKAP19, GRHL2, COQ9, OGDH, PKIB, MOCS1, INAVA, ZCCHC10, CES2, PRSS3, GPR15LG, HSBP1L1, RNF186, CTD-2105E13.6,
SNORC, ACOT8, VDR, CNPPD1, PRAC1, ARF3, ZNF606, ASL, C8orf82, GLOD5, PPP1R14D, SCP2, SGSM3, VIL1, MPI, RHBDL2, DHRS4, LGALS3, BCAS1, PCTP, TAPBPL, B3GNT6, DHRS4L2, STARD5, RPH3AL,
TRPT1, TMPRSS4, TMEM176B, STYK1, GAL3ST2, B3GNT3, ADTRP, NDUFS2, NBR2, MANSC1, RAB27A, PROM1, ANO7L1, FHIP1B, TMEM176A, ANG, TSPAN7, MT1E, C1orf226, IP6K2, IL17RE, MAP1LC3A, RP11-77K12.1, TTC39A, TCN2,
PRKAB1, PDSS2, TSTD1, EAPP, AIFM3, CEACAM1, ATP5MC1, ZDHHC12, ZNF575, HMGCL, FABP1, ZFPL1, LXN, MT1G, PRXL2B, ST6GALNAC6, AKR7L, GLYCTK, TBC1D10A, GCNT3, C11orf86, FAM162A, MARCHF3, SSH3, MTM1,
H2AJ, PYY, PIGR, HPGDS, CHMP6, ADH6, STAM2, SLC20A2, CST3, GSS, TCTA, REEP4, EIF4EBP3, NDUFB10, FUT2, TAOK3, PIGO, ACBD4, DSCAML1, NDUFB4, CAAP1, ARHGAP36, MCEE, ATAT1, CALML4,
GALNT8, MT1F, RP11-80H5.5, BBS1, NDUFA1, MGST1, PRSS16, SLC60A1, CA7, TRIP4, POU2AF3, RBBP8NL, RP11-20I23.3, OXNAD1, MTRES1, NDUFA7, STXBP2, SMIM15, ZNF706, BAD, DQX1, IQSEC2, TMEM183A, ARAF, PIP4K2C,
DAO, RP11-404P21.8, CCNJL, NDUFS3, ELF3, NDUFA3, CUX1, PEX11B, MAP2K6, UNC5C, HTR3E, STK16, MT1M, WASL, LRRC26, OTUD7A, COX6C, RNLS, DIP2C-AS1, TMEM45B, EPHX2, SMDT1, SYNJ2BP-COX16, HDAC11, RP4-613B23.5
